Organism: Escherichia coli K-12
Source: Gene Ontology annotations
Aspect: cellular component
Evidence codes: IBA biological aspect of ancestor; IDA direct assay; IEA electronic annotation; IMP mutant phenotype; IPI physical interaction

Genes annotated directly (4):
- frdA: part of, IDA PMID:10373108; IPI PMID:11850430; IDA PMID:6754697; IBA
- frdB: part of, IDA PMID:10373108; IPI PMID:11850430; IDA PMID:6754697; IBA
- frdC: part of, IDA PMID:10373108; IPI PMID:11850430; IDA PMID:6754697; IEA
- frdD: part of, IDA PMID:10373108; IPI PMID:11850430; IMP PMID:3538014; IDA PMID:6754697; 1 more

GO term: fumarate reductase complex
A membrane-bound flavoenzyme complex consisting of four subunits, A, B, C, and D. A and B comprise the membrane-extrinsic catalytic domain and C (InterPro:IPR003510; InterPro:IPR004224) and D (InterPro:IPR003418) link the catalytic centers to the electron-transport chain. This family consists of the 13 kDa hydrophobic subunit D. This component may be required to anchor the catalytic components of the fumarate reductase complex to the cytoplasmic membrane. Fumarate reductase couples the reduction of fumarate to succinate to the oxidation of quinol to quinone, in a reaction opposite to that catalyzed by the related complex II of the respiratory chain (succinate dehydrogenase-(ubiquinone)).
Identifier: GO:0045283
Parent terms: is a membrane protein complex; is a respiratory chain complex; is a catalytic complex
